Set: EFE184
Species: Homo sapiens
Database: Harmonizome dataset DepMap CRISPR Gene Dependency
Description: Endometrial Carcinoma cell line (Cancer Dependency Map)
Link: https://depmap.org/portal/cell_line/ACH-000435
Set type: cell line
Association: gene-cell line associations by sensitivity of cell line to gene knockdown
Measurement: relative cell proliferation

Genes (824):
TRPM3, FGF12, CLN3, CRISPLD1, KLHL4, SLC6A15, POLB, PNCK, PTPRO, PPARA, SKIDA1, ZSWIM1, RHAG, IL20RA, CHST6, SNAP47, SLC43A1, PPP1R36, OSBPL1A, SYTL4, FAM181B, HSPB3, RASEF, MCHR2, PLPP7,
ZNF584, PRR23C, CACUL1, GSG1, HTR1B, SLC17A2, ARHGAP44, PPARD, ZNF726, MKKS, EYA2, PHKB, CDYL2, NRXN3, ETFB, OR51E2, IL22RA1, MAGED2, EID1, SLC36A2, DIRAS2, SH2D3C, CCDC169, PHYH, VIPR2,
C1orf226, DLX5, GALNT15, POMGNT1, VWF, SNRPN, SLC1A4, ZC3H11D, SYNE1, MAP7, IGSF10, FXR2, TMEM213, NR4A2, KLF13, CRYBB3, LEAP2, CHCT1, DENND2B, HRH1, IFIT3, SLC7A7, SYNJ2, SDCCAG8, MMP28,
GCG, CYP2B6, CCDC60, MYO16, DNAJC15, TFF2, MTUS1, GLB1L3, CIMIP6, SLC41A3, ZBTB33, MS4A6E, ETV2, SPATA13, ARRDC5, HDAC11, CSAD, EML5, IFT46, THEM6, NPTX2, PNPLA3, PLEKHJ1, TMEM143, LYVE1,
PTPRM, FRY, STXBP5L, HES3, EML6, HOXA13, SLC17A4, OR5P3, FAN1, GUF1, FPR3, TMEM80, MAGEB16, SCP2D1, KALRN, RBM24, CFAP70, LRRC4B, GPR141, ZNF709, ENGASE, ABITRAM, UPRT, TIMM21, GRIK5,
CDSN, DOK7, CFAP52, LOC105375355, SAAL1, C6orf163, GPR151, BABAM1, NFAM1, CCDC178, HILPDA, FAM216A, CD6, TIGD6, DRC10, RP1L1, VPS37D, ACTL8, CES3, IL17RB, MMRN1, CTSD, HMX1, ANKRD30B, OR5B12,
CRMP1, RAI14, GIMAP7, ZIC4, ZNF843, TECPR1, IRAK1BP1, DIO2, ZNF165, OR8D4, DGCR6, RAB27A, TMEM186, LGI3, SPOCD1, IFI30, AFAP1L2, DOCK4, TRIM6, EBF4, GABRA5, GCNT1, SDR42E1, SLC26A1, LACTB,
PLXNA1, DOK4, ZNF549, ZC2HC1C, CYTH4, CTF1, AQP3, TSNAX, GJB7, PLIN2, ZC3H7B, SLIT2, RNF135, PTGES, ZNF610, WNT9A, LAYN, MRAP, TCF21, C18orf54, ENTPD6, CCNP, NANOGNB, MLANA, RYR2,
C21orf91, MAGEB6, ALLC, BCL2L11, SLAMF9, BSPH1, VSIR, TEAD2, SLC35E1, YY2, ANKK1, ZNF233, ARID1B, CAPN11, PNMT, RXFP3, ZSCAN16, BEST4, TMEM59, HSD11B1, TRIM58, EFNA2, SEMA3E, GORAB, CLEC5A,
HK1, GDF6, ANKRD35, HCLS1, MLXIPL, CFAP77, GAP43, ACADL, BLOC1S2, HOXA9, GLDN, DISP1, TSBP1, RBBP9, IGFL3, PCIF1, TBX5, ERICH1, ITGA11, CCDC50, PRR32, NXPH2, CCNJ, CALHM1, TBX18,
OR8B2, HSPB9, TFDP2, RSPH1, ART4, ENOSF1, CLVS2, LGALS8, RDH10, HOXB3, MAP3K5, MCUR1, RABL6, KY, SPINDOC, DOCK3, GSTM4, TNRC6B, ZNF585A, HMCN1, RBAK, SLC12A6, AMPD3, SH2D4B, MYH13,
MIXL1, SERPINA4, PTS, TMEM163, SLC7A14, PSAPL1, ROBO1, LRRC74A, SCX, KIAA1549L, ZDHHC13, WFIKKN1, NUCB1, LMBR1L, NOX1, SAMD12, GRM3, PLXDC1, TCF7L1, ABI2, C16orf96, CBR1, AVPR1A, SSC4D, RNF122,
SERHL2, SBF2, CERK, KCNJ11, BLOC1S5, MYT1L, CSNK1G2, EDIL3, CARMIL1, RIOK3, PLXNA4, CST11, HTN1, DHRS7C, KIFC2, HLA-DMA, MCIDAS, SPRY4, SPINK4, INAVA, CA8, CRELD1, SUGP2, ZNF514, RHEX,
SLC37A2, ISLR, ENDOG, GAA, MTMR12, PHGDH, SLC35F3, ERICH4, C16orf90, NRARP, CIC, FFAR2, SLC2A3, SOST, AFM, CES4A, PLPPR5, TBC1D2, CCDC160, IFT70A, F3, IP6K3, SLC30A6, USP6NL, PPP1R3G,
GAL3ST4, SAMD3, SERPINB9, DEFB118, RTBDN, SMOX, FBXL12, JCAD, PTRHD1, KIF17, SPATA25, NEUROG3, TGM1, ZNF564, PSAP, ZNF34, ZBTB40, SLC4A9, TWF2, ZNF688, ANKRD40, UGT2A1, FREM2, HAGH, SHROOM2,
ITGB8, CAPN14, ACHE, IL2RB, ADAMTSL3, CIZ1, MICA, GLI1, TAS2R31, PVALB, AMDHD2, DEFB119, HIF1A, SHCBP1, DDAH1, RPUSD2, C12orf43, SMARCD3, RBM20, OLIG2, DHRS9, PLEKHF1, ARMC9, ARHGAP33, ENDOD1,
ADGRL1, GREM1, ARHGEF11, TMEM35A, OR4F6, GSDMB, REEP1, RNF10, PHF2, SOX2, IL21, NUB1, FOXN1, TIPE3, ESYT1, ZNF428, ACSBG1, MMP3, C1orf74, SLC41A2, DNAJB14, TSPAN18, TTC24, APOBR, H4C7,
IL6ST, IL6, ARHGEF18, PGRMC1, TMEM108, GNRHR, ENKD1, CD101, TLX3, ASCL5, TAAR8, INSYN2B, SLC25A31, ACER2, PDE6B, TEX12, TMEM123, DGKA, IGF1, AQP10, YIPF7, ITM2B, EIF4EBP2, MUC17, ADRB1,
ATXN3L, DOC2A, CLDN2, B3GAT2, LECT2, ADGRL3, INPP1, KRTAP5-6, TRHDE, PITPNM3, SBSN, KRT31, NUP62CL, TNFAIP8, CCDC33, CRYGB, ECRG4, APOA5, GRK6, HOXA11, RNASE12, NUDT2, POU4F3, SLPI, L3MBTL2,
KCTD15, ZMAT1, CPNE5, TNNT3, CHCHD10, SHFL, ENAH, LGSN, MAP3K21, ADGRL2, FBXO38, CCL18, CNR1, PCDHAC2, RUNDC1, MECP2, TARM1, ACADM, LAMB3, WNT2B, NRP1, PMS1, BLOC1S4, SLC28A2, AQP4,
CIMIP2C, CD9, LMOD1, MMUT, TBC1D25, PARPBP, TTYH2, HOXC6, ALDH3B2, KLHL27, CD37, IL4I1, C18orf63, HSF5, RHO, EPHX2, SCAMP5, OR5T2, TREX2, HEXA, PCED1A, ATP7B, MAT1A, UHMK1, CXCL8,
GALC, DOK5, GASK1B, ZACN, SPOPL, HOXD9, ASPHD2, CAV2, FBXO46, ZNF572, ITM2A, TRIM21, DMPK, FAT2, OR8K1, PRR23A, CYP2A7, SRSF9, MS4A5, MYL6B, XPR1, DOCK7, C6orf15, ITK, PPP1R37,
IL27, SRXN1, ACSL6, NRG3, RPH3AL, GFRA2, SELENON, LMO7, ST6GALNAC1, NREP, CCDC184, C10orf90, POU2AF2, ADORA2B, GP6, GCNT2, MCCD1, LSP1, PLS1, OR1L4, VANGL2, EPN2, ZNF780B, SGK3, DCX,
CITED4, SZRD1, FAM174A, RDH16, RGS19, ENPP6, PLA2G4B, C1orf21, NCAM2, NPHP1, VSTM2L, MSTN, CIMAP1C, TBCEL, TMEM101, YWHAG, SPSB4, ALKBH2, IGSF1, OSGEPL1, STIM1, ZNF14, KIF9, NUTM2F, ZNF184,
ASAP2, VRK3, COL4A5, DEPDC7, ARFIP2, SCRN3, PBRM1, RILPL1, PRKACA, KLHDC4, TUSC3, DCP1B, STAC, PIK3IP1, SPATA24, HYAL1, FAM184A, SOX3, C18orf32, CYP2U1, SEBOX, PCED1B, TRIM42, SERPINB3, REC8,
KRT6C, GFAP, KIAA1143, OR10W1, KRT9, PCDH15, SMIM2, FAM184B, NHLRC3, ANO8, OR7E24, STRA8, CCDC8, FKBP11, PAPPA, PNRC1, ASZ1, DSCAM, AGAP2, PTBP2, CCL24, CREB3L3, LGALS16, CPT2, SLAMF7,
MYCBPAP, RAB11B, NFATC2, CDH7, LRRC8D, MAGEB18, NUDT6, DAPK1, TNNI3K, ADAMTS13, NCK1, RDH5, SYT1, BNIP3, PLEKHF2, PAX8, C22orf15, ZNF804B, KCTD6, ZNF729, C5, VAX2, RSPRY1, LRPAP1, KRTAP21-2,
H2AC25, LMOD2, ATP8B4, MKS1, ENSA, DIPK1C, PRSS54, CNTN6, GNA14, TTC3, MSI1, CC2D2B, IQCN, SSH1, SIGLEC7, ZSWIM4, SLC44A1, COL4A6, GMIP, TNFRSF11B, TRIM9, PDLIM1, RNASE7, HDIP1, ABHD11,
CFAP161, ZNF597, OXCT1, SNAP29, MYH1, ATP13A2, CSGALNACT1, KYAT1, NTSR2, FANCF, OR4B1, BMP10, JAKMIP2, TTC39B, STYK1, YBX3, CYP2C8, RIMS4, XTBD1, BSPRY, OSM, HSD17B3, IZUMO4, PANX3, SULF1,
ERC2, NDST3, CD276, ZNF785, CASK, RUNDC3A, SLC35F1, PBX2, IGFBP5, PTPN18, CLIC1, PGAP6, SLITRK6, INSYN2A, PAQR6, DCAF16, CIMIP2A, CIDEB, ZBTB49, FOXO3B, SOWAHB, KRTAP22-1, MKRN1, NUDT10, ZNF385B,
PRICKLE3, STK16, DUSP18, CLYBL, CLCN1, CDCA4, DOP1A, A3GALT2, GPRC5B, PHLDA3, ZDHHC3, CRB1, VAX1, TRIM59, RASSF9, HIF3A, ENTREP3, RANBP17, PLAG1, APOA1, RERGL, UAP1, MAST2, MOS, NR2F2,
LRRC38, HNF1B, ALKBH6, CD109, UGDH, NUDT7, FFAR4, HSD17B8, SPATA19, KRTAP11-1, KCNK16, TFAP2C, HTR2C, SLC6A12, CENPB, ACTA2, OR2W1, CERS6, CA5A, PDC, NAALADL1, GRHPR, ZNF667, CRY1, KYNU,
OR4C12, FBN2, BLTP2, NICOL1, USF1, PGAM5, OR4A5, NRG2, APOC2, HRK, CACNB2, INO80D, CALCOCO1, FOXO4, SAXO1, CLEC3B, NIBAN3, HMOX1, CLDN19, TPSD1, NFKB2, MATN3, STX6, VPS9D1
